CEP57L1
Homo sapiens, Harmonizome dataset Pathway Commons Protein-Protein Interactions

centrosomal protein 57kDa-like 1.  (NCBI Entrez Gene Database, 285753)

Link: http://www.ncbi.nlm.nih.gov/gene/285753
Set type: interacting protein
Association: protein-protein associations from low-throughput or high-throughput protein-protein interaction data
Measurement: association by data aggregation

Genes (9):
- DISC1 (DISC1 scaffold protein)
- ARNT2 (aryl hydrocarbon receptor nuclear translocator 2)
- MID2 (midline 2)
- CEP55 (centrosomal protein 55)
- NRF1 (nuclear respiratory factor 1)
- IDH1 (isocitrate dehydrogenase (NADP(+)) 1)
- ELAVL1 (ELAV like RNA binding protein 1)
- UBC (ubiquitin C)
- VPS28 (VPS28 subunit of ESCRT-I)
